# TAZOBACTAM

Organism: Homo sapiens
Source: Probes & Drugs

Targets (22):
- BLASCO-1: biochemical pActivity 8.0
- BLA(BEL1): biochemical pActivity 5.7
- BLAGES-13: biochemical pActivity 7.22
- BLACTX-M-53: biochemical pActivity 8.66
- BLAGIL-1: biochemical pActivity 7.4
- BLAUOE-1: covalent; biochemical pActivity 8.7
- BLAZ: inhibitor; biochemical pActivity 5.59
- OXA-1: biochemical pActivity 5.32
- BLATEM-125: biochemical pActivity 6.62
- AMPC: covalent; biochemical pActivity 4.32
- BLA: inhibitor; biochemical pActivity 6.65
- KPC-2: biochemical pActivity 6.43
- BLATEM-1: biochemical pActivity 6.86
- IRZ65_19440: biochemical pActivity 7.4
- BLAGES-2: inhibitor; covalent
- PENP: biochemical pActivity 6.29
- BLAPER-2: biochemical pActivity 7.02
- CCND1 (cyclin D1): biochemical pActivity 8.4
- BLASHV-72: biochemical pActivity 7.1
- IMIA: biochemical pActivity 7.52
- PENB1: biochemical pActivity 6.3
- OXA-63: biochemical pActivity 6.8
